Organism: Homo sapiens
Source: ChEA3 tissue library, cervix
Content: genes co-expressed with the factor in samples of this tissue

Co-expressed genes (300):
UBTFL11, USF1, ZNF66, SYCP3, GNPTAB, OPRK1, CELF5, RP11-325O24.5, FAM110D, CDKL1, IL1RAPL1, ELAVL3, AMER3, SLC25A48, DCLRE1C, FAM76A, RP11-345J4.3, HMGN1P14, CTD-2062F14.2, RPS2P45, LMO3, AC091493.1, SERAC1, GRIA4, LRRC37A,
ADCY9, CACNA1E, SPATA4, RPS3AP46, AC083899.1, LRRC4C, GPR35, AC074141.3, ADRB1, AC008686.1, POU2F3, LRRC19, EMCN, PPIAL4G, GBP1P1, ADAMTS18, KCNMB4, CTC1, MYO3B, HNF1B, PPIL6, MIR9-1HG, TBR1, AFMID, SCUBE1,
LLNLF-187D8.1, RP1-34L19.1, ZSWIM1, U2AF1L4, PCNX2, PPARA, PAX5, SLC26A4, GCM1, PSG2, BAG4, RIPPLY3, ZNF578, RND2, FAM234B, MAST3, CD3G, EFR3B, RP11-475E11.9, EMX2, RP11-1021N1.1, DOK2, CACNA1A, RP11-628J14.1, NOVA1,
ABC7-42418200C9.1, TCEANC, HMGN1P16, GAPDHP68, NIFKP4, MYADML, ATP5MC2P4, CT45A8, CT45A9, RP11-638L3.4, BROX, SHROOM1, DNAJB5P1, HABP2, OR2A2, RNF5P1, RP11-788M5.3, ZNF683, KRT18P36, PPM1N, BCLAF1P2, TRIM67, SLITRK1, RP1-203P18.1, ENPP1,
CBX3P9, FOXJ1, RPSAP6, FBXL17, DPP6, MTX1LP, RAB12, HMGB3P24, PDILT, ZNF333, SRGAP2B, ASPRV1, ZNF284, RP11-820K3.2, HTATSF1P1, CTD-2521M24.13, IRX2, RP11-350G24.2, RP5-928E24.4, ZNF385D, RPL7AP66, MIGA1, MDGA2, ZNF792, AC006509.7,
LYPD4, CNDP1, SIX3, KXD1, MS4A10, CPEB1, GPM6B, GPLD1, NUDT4B, NUDT4P2, F8A2, ZNF75A, GNRHR2P1, SLC4A1, RP5-994D16.11, FAM178B, GLRA1, PAK5, ARHGAP44, CCNDBP1, AC005086.2, KB-1980E6.2, GLDN, TRIM72, BTBD7P1,
ABC13-48559800H2.1, PDE11A, TPI1P1, GNG3, AC004386.4, C9orf78, SLC22A2, ANKRD13D, CNR2, ZNF286B, ADAM5, SFI1, GDPGP1, ALG14, RP11-154D6.2, ASGR1, KLK2, FAM124A, ITGAD, RND1, FGF8, MEMO1, GDF5, RP11-29H23.5, ICA1L,
CALHM1, SLC60A2P1, RHD, SLC25A42, ZNF483, USP27X, RP11-266L9.1, MIXL1, KLHDC1, KBTBD7, ERBB3, PIGX, RP4-569D19.5, EIF4BP7, CCL26, IPO8P1, BTN3A2, PMF1-BGLAP, TTC39C, ZC2HC1C, SULT1A1, RP11-288C17.1, FKBP9P1, SHANK1, SYCE1L,
ZBTB20, CD180, ANKS4B, MED15P9, AC002310.17, MSX1, ATP8A2, RP11-362F19.2, METTL16, CELF4, RP11-717K11.2, KLK7, HES7, PRCP, ITPRIPL1, KCNT1, GPATCH2, DAW1, KLHL30, ZNF610, MS4A4E, CTD-2165H16.3, CCNC, FOXP2, SLC15A1,
SLC23A3, CACNA1D, ROR1, RP11-451G4.2, CFAP157, RAB2B, NKX3-1, RP11-483G21.3, ODAD3, AC013470.6, NOVA2, CEBPZOS, CDH7, RP11-349N19.2, HINT3, ZNF652, CT55, NEUROD1, ZNF285, CTD-3105H18.18, SHOX, VAMP2, DPF3, ZNF320, MMACHC,
RNASEH2B, AC000367.1, KLLN, STK31, RIMKLBP1, PRR15L, TPSB2, PARD6B, DAPL1, POPDC2, MON1B, ZNF514, MUC17, RP11-24B13.2, SLC41A2, SARDH, CH507-9B2.1, PAFAH2, PPARG, KLHL33, IBA57, TNNC1, FCGR2A, CNKSR2, CNGB1,
ZNF570, FAM27E3, TFAP4, MOGAT3, TSPOAP1, SIAE, SLC35G5, AGBL2, FGF18, CDC42SE1, ZSCAN4, LIN52, STAG2, TLK1, TIPE1, KLHL34, PCDHB1, CDH4, GFAP, SLC36A3, COMP, ZNF688, RP11-93O17.2, ZNF546, RNF122

Transcription factor: FOXB1 (forkhead box B1)
